Organism: Homo sapiens
Source: Harmonizome dataset GO Biological Process Annotations 2015
Set type: biological process

Genes (46):
- CTCF (CCCTC-binding factor)
- EID1 (EP300 interacting inhibitor of differentiation 1)
- HDAC5 (histone deacetylase 5)
- SPI1 (Spi-1 proto-oncogene)
- FLCN (folliculin)
- MUC1 (mucin 1, cell surface associated)
- FOXP3 (forkhead box P3)
- NFE2 (nuclear factor, erythroid 2)
- CHEK1 (checkpoint kinase 1)
- MYOCD (myocardin)
- NOS1 (nitric oxide synthase 1)
- WBP2 (WW domain binding protein 2)
- SIN3A (SIN3 transcription regulator family member A)
- ARRB1 (arrestin beta 1)
- SET (SET nuclear proto-oncogene)
- CTBP1 (C-terminal binding protein 1)
- CAMK1 (calcium/calmodulin dependent protein kinase I)
- PAXIP1 (PAX interacting protein 1)
- SNCA (synuclein alpha)
- TWIST1 (twist family bHLH transcription factor 1)
- MAPK3 (mitogen-activated protein kinase 3)
- ARID5A (AT-rich interaction domain 5A)
- RPS6KA4 (ribosomal protein S6 kinase A4)
- IWS1 (interacts with SUPT6H, CTD assembly factor 1)
- SNAI2 (snail family transcriptional repressor 2)
- RPS6KA5 (ribosomal protein S6 kinase A5)
- SOX4 (SRY-box transcription factor 4)
- RAPGEF3 (Rap guanine nucleotide exchange factor 3)
- PPARGC1A (PPARG coactivator 1 alpha)
- KLF15 (KLF transcription factor 15)
- IL1B (interleukin 1 beta)
- MECP2 (methyl-CpG binding protein 2)
- BRD7 (bromodomain containing 7)
- SIRT1 (sirtuin 1)
- RUVBL2 (RuvB like AAA ATPase 2)
- LIF (LIF interleukin 6 family cytokine)
- KMT2A (lysine methyltransferase 2A)
- NAP1L2 (nucleosome assembly protein 1 like 2)
- TAF7 (TATA-box binding protein associated factor 7)
- NOC2L (NOC2 like nucleolar associated transcriptional repressor)
- PYGO2 (pygopus family PHD finger 2)
- ATG5 (autophagy related 5)
- BRCA1 (BRCA1 DNA repair associated)
- ATG7 (autophagy related 7)
- TGFB1 (transforming growth factor beta 1)
- GATA2 (GATA binding protein 2)

Set: regulation of peptidyl-lysine acetylation
Any process that modulates the frequency, rate or extent of peptidyl-lysine acetylation. (Gene Ontology, GO_2000756)
Link: http://amigo.geneontology.org/amigo/term/GO:2000756
